# Sensorineural Hearing Loss, Bilateral

Organism: Homo sapiens
Source: Harmonizome dataset DisGeNET Gene-Disease Associations
Set type: disease
Association: gene-disease associations curated from genetic association studies
Measurement: genetic association by data aggregation from genome-wide association and other genetic association studies

Genes (108):
- ACO2 (aconitase 2)
- ACOX1 (acyl-CoA oxidase 1)
- ACTG1 (actin gamma 1)
- ADAMTSL1 (ADAMTS like 1)
- ARSA (arylsulfatase A)
- ATP6V0A4 (ATPase H+ transporting V0 subunit a4)
- ATP6V1B1 (ATPase H+ transporting V1 subunit B1)
- BRAF (B-Raf proto-oncogene, serine/threonine kinase)
- C9orf72 (C9orf72-SMCR8 complex subunit)
- CABP2 (calcium binding protein 2)
- CATSPER2 (cation channel sperm associated 2)
- CD109 (CD109 molecule)
- CDH23 (cadherin related 23)
- CEACAM16 (CEA cell adhesion molecule 16, tectorial membrane component)
- CHCHD10 (coiled-coil-helix-coiled-coil-helix domain containing 10)
- CHSY1 (chondroitin sulfate synthase 1)
- CIB2 (calcium and integrin binding family member 2)
- CLDN14 (claudin 14)
- COA8 (cytochrome c oxidase assembly factor 8)
- COCH (cochlin)
- COG4 (component of oligomeric golgi complex 4)
- COL11A2 (collagen type XI alpha 2 chain)
- COL2A1 (collagen type II alpha 1 chain)
- COL4A5 (collagen type IV alpha 5 chain)
- DCAF17 (DDB1 and CUL4 associated factor 17)
- DIAPH3 (diaphanous related formin 3)
- DNAJC19 (DnaJ heat shock protein family (Hsp40) member C19)
- DNAJC3 (DnaJ heat shock protein family (Hsp40) member C3)
- DSPP (dentin sialophosphoprotein)
- ERCC2 (ERCC excision repair 2, TFIIH core complex helicase subunit)
- ERCC3 (ERCC excision repair 3, TFIIH core complex helicase subunit)
- FUS (FUS DNA/RNA binding protein)
- GATA3 (GATA binding protein 3)
- GJB2 (gap junction protein beta 2)
- GJB6 (gap junction protein beta 6)
- GP1BA (glycoprotein Ib platelet subunit alpha)
- GP1BB (glycoprotein Ib platelet subunit beta)
- GRXCR2 (glutaredoxin and cysteine rich domain containing 2)
- GSDME (gasdermin E)
- GTF2E2 (general transcription factor IIE subunit 2)
- GTF2H5 (general transcription factor IIH subunit 5)
- HAAO (3-hydroxyanthranilate 3,4-dioxygenase)
- IARS2 (isoleucyl-tRNA synthetase 2, mitochondrial)
- IGF1 (insulin like growth factor 1)
- ILDR1 (immunoglobulin like domain containing receptor 1)
- ITGA2 (integrin subunit alpha 2)
- ITGA2B (integrin subunit alpha 2b)
- ITGB3 (integrin subunit beta 3)
- KCNE1 (potassium voltage-gated channel subfamily E regulatory subunit 1)
- KCNJ10 (potassium inwardly rectifying channel subfamily J member 10)
- KCNQ1 (potassium voltage-gated channel subfamily Q member 1)
- LHFPL5 (LHFPL tetraspan subfamily member 5)
- LHX3 (LIM homeobox 3)
- LOXHD1 (lipoxygenase homology PLAT domains 1)
- LRTOMT (leucine rich transmembrane and O-methyltransferase domain containing)
- MARS2 (methionyl-tRNA synthetase 2, mitochondrial)
- MARVELD2 (MARVEL domain containing 2)
- MITF (melanocyte inducing transcription factor)
- MPLKIP (M-phase specific PLK1 interacting protein)
- MSRB3 (methionine sulfoxide reductase B3)
- MT-CO1 (mitochondrially encoded cytochrome c oxidase I)
- MT-CO2 (mitochondrially encoded cytochrome c oxidase II)
- MT-CO3 (mitochondrially encoded cytochrome c oxidase III)
- MT-CYB (mitochondrially encoded cytochrome b)
- MT-ND1 (mitochondrially encoded NADH dehydrogenase 1)
- MT-ND5 (mitochondrially encoded NADH dehydrogenase 5)
- MT-ND6 (mitochondrially encoded NADH dehydrogenase 6)
- MYH14 (myosin heavy chain 14)
- MYO15A (myosin XVA)
- MYO1C (myosin IC)
- MYO3A (myosin IIIA)
- MYO6 (myosin VI)
- MYO7A (myosin VIIA)
- NARS2 (asparaginyl-tRNA synthetase 2, mitochondrial)
- OTOA (otoancorin)
- OTOF (otoferlin)
- OTOG (otogelin)
- PCDH15 (protocadherin related 15)
- PJVK (pejvakin)
- POGZ (pogo transposable element derived with ZNF domain)
- POLG (DNA polymerase gamma, catalytic subunit)
- POLR3H (RNA polymerase III subunit H)
- POU3F4 (POU class 3 homeobox 4)
- PSAP (prosaposin)
- RNF113A (ring finger protein 113A)
- RTTN (rotatin)
- S1PR2 (sphingosine-1-phosphate receptor 2)
- SIX1 (SIX homeobox 1)
- SLC17A8 (solute carrier family 17 member 8)
- SLC26A4 (solute carrier family 26 member 4)
- SLC26A5 (solute carrier family 26 member 5)
- SLC52A3 (solute carrier family 52 member 3)
- SOX10 (SRY-box transcription factor 10)
- SQSTM1 (sequestosome 1)
- STRC (stereocilin)
- TARDBP (TAR DNA binding protein)
- TBC1D24 (TBC1 domain family member 24)
- TBK1 (TANK binding kinase 1)
- TECTA (tectorin alpha)
- TMC1 (transmembrane channel like 1)
- TP63 (tumor protein p63)
- TPRN (taperin)
- TRPV4 (transient receptor potential cation channel subfamily V member 4)
- TUBB3 (tubulin beta 3 class III)
- TWNK (twinkle mtDNA helicase)
- USH1C (USH1 protein network component harmonin)
- VCP (valosin containing protein)
- WHRN (whirlin)

Link: https://www.disgenet.org/browser/0/1/0/C0452138
